microRNA set: HRI-mediated signaling (GO:0140468)
Species: Mus musculus
Database: miEAA, GO Annotations indirect mature

microRNAs (8):
- mmu-miR-290a-5p
- mmu-miR-292a-5p
- mmu-miR-3110-5p
- mmu-miR-3112-5p
- mmu-miR-34b-5p
- mmu-miR-376b-3p
- mmu-miR-5125
- mmu-miR-694
